# Zbtb8b

Organism: Mus musculus
Source: miEAA, miRTarBase mature

microRNAs (15):
mmu-miR-10a-5p, mmu-miR-10b-5p, mmu-miR-129-1-3p, mmu-miR-129-2-3p, mmu-miR-290a-5p, mmu-miR-292a-5p, mmu-miR-298-5p, mmu-miR-3065-5p, mmu-miR-339-5p, mmu-miR-381-3p, mmu-miR-511-5p, mmu-miR-532-5p, mmu-miR-539-3p, mmu-miR-706, mmu-miR-709
